Organism: Homo sapiens
Source: MSigDB 2026.2.Hs, GO biological process

Members (55):
- ATP6V0A4 (ATPase H+ transporting V0 subunit a4)
- WDR7 (WD repeat domain 7)
- LAMP1 (lysosome associated membrane protein 1)
- ATP6V1D (ATPase H+ transporting V1 subunit D)
- AVPR1A (arginine vasopressin receptor 1A)
- UBE3A (ubiquitin protein ligase E3A)
- CLCN3 (Cl-/H+ antiporter 3)
- VMA22 (vacuolar ATPase assembly factor VMA22)
- RNASEK (ribonuclease K)
- ATP6V1A (ATPase H+ transporting V1 subunit A)
- ATP6V0E2 (ATPase H+ transporting V0 subunit e2)
- RAB20 (RAB20, member RAS oncogene family)
- SNAPIN (SNAP associated protein)
- FASLG (Fas ligand)
- TMEM87A (transmembrane protein 87A)
- ATP6V0A2 (ATPase H+ transporting V0 subunit a2)
- VMA12 (vacuolar ATPase assembly factor VMA12)
- ATP6V0D2 (ATPase H+ transporting V0 subunit d2)
- ROGDI (rogdi atypical leucine zipper)
- ATP6V0C (ATPase H+ transporting V0 subunit c)
- GRN (granulin precursor)
- SLAMF8 (SLAM family member 8)
- GPHRB (golgi pH regulator B)
- ATP6V1B1 (ATPase H+ transporting V1 subunit B1)
- ATP6AP1 (ATPase H+ transporting accessory protein 1)
- VMA21 (vacuolar ATPase assembly factor VMA21)
- CLN5 (CLN5 lysosomal BMP synthase)
- RAB7A (RAB7A, member RAS oncogene family)
- ATP6V1B2 (ATPase H+ transporting V1 subunit B2)
- ATP6V0E1 (ATPase H+ transporting V0 subunit e1)
- GPHRA (golgi pH regulator A)
- ATP6V1H (ATPase H+ transporting V1 subunit H)
- ATP6AP2 (ATPase H+ transporting accessory protein 2)
- PPT1 (palmitoyl-protein thioesterase 1)
- SLC9A8 (solute carrier family 9 member A8)
- AVP (arginine vasopressin)
- TCIRG1 (T cell immune regulator 1, ATPase H+ transporting V0 subunit a3)
- RAB38 (RAB38, member RAS oncogene family)
- CLN3 (CLN3 lysosomal/endosomal transmembrane protein, battenin)
- TPCN2 (two pore segment channel 2)
- SLC9A7 (solute carrier family 9 member A7)
- ATP6V0A1 (ATPase H+ transporting V0 subunit a1)
- ATP6V0D1 (ATPase H+ transporting V0 subunit d1)
- LAMP2 (lysosome associated membrane protein 2)
- ATP6V1F (ATPase H+ transporting V1 subunit F)
- DMXL1 (Dmx like 1)
- SLC4A7 (solute carrier family 4 member 7)
- CLN6 (CLN6 transmembrane ER protein)
- SLC12A5 (solute carrier family 12 member 5)
- TMEM9 (transmembrane protein 9)
- CREG1 (cellular repressor of E1A stimulated genes 1)
- SLC11A1 (solute carrier family 11 member 1)
- DMXL2 (Dmx like 2)
- ATP6V0B (ATPase H+ transporting V0 subunit b)
- RAB39A (RAB39A, member RAS oncogene family)

Set: GOBP_INTRACELLULAR_PH_REDUCTION
intracellular pH reduction
Exact source: GO:0051452
